# ZNF266 (zinc finger protein 266)

Organism: Homo sapiens
Source: ChEA3 tissue library, innate immunity
Content: genes co-expressed with the factor in samples of this tissue

Co-expressed genes (300):
GAPT, ZNF852, KDM5A, FCHSD2, SYCP2L, IRAK4, ZNF439, OFD1, MAP2K6, TATDN3, CCDC186, RFX5, CNTRL, BTAF1, SMC6, ZKSCAN4, ZNF551, RP11-835E18.4, IKZF1, DPY19L1P1, UVRAG, CCR2, COBLL1, ZNF655, RPS3A,
SIDT1, IL18R1, ANAPC5, AC018634.9, MDM4, CLEC4C, DIS3L2, L3MBTL3, MRPS31P5, MYOT, SLC9C2, SLC23A1, ASB14, TMEM14EP, BMS1P4, RPS24P17, FHIP1A, TCF4, DHTKD1, PHEX, ZBTB39, JCHAIN, TASL, MIS18BP1, SLC7A6OS,
DCK, SPOP, HMGN4, ZDHHC17, SIMC1, NGLY1, ZNF736, PLAC8, HEATR5B, N4BP2L2, TUBGCP6, ACAD11, PAN2, RP11-188C12.2, INPP5B, OVOS2P, ZNF487, SEPTIN6, ZNF175, NFATC2IP, EMB, CCDC69, SETDB1, PHYKPL, SUZ12P1,
ADD3, ENAM, CD2AP, PILRB, CDC40, ZNF227, ACAP1, RECQL5, CCDC62, GLI1, CTD-2547E10.6, PIK3CG, MSL2, RP11-100G15.10, UGCG, ZNF699, HMHB1, RABGAP1L, ZNF224, ERLN, IKBKB, AKNA, ZNF816-ZNF321P, RP11-244H3.4, IGHJ5,
ZNF649, MYCL, KLHL33, IGHD3-3, RP11-823P9.3, ZNF589, NBPF10, EZH1, BNIP3P41, LDC1P, ZIK1, ZNF18, NPM1P25, ICE2, RP11-760D2.13, IQCB1, ATAD2B, ZNF354B, MTM1, LONP2, MSH3, PBX2, ASLP1, SLC7A6, OCLM,
ZNF808, SF3B1, MRE11, CEP192, TUBGCP3, ITCH, USPL1, WDR64, TRMT2B, RPL6, SF3A3P2, ABHD18, RP1-308E4.1, CIITA, NME8, TLR7, NEFLP1, ZBTB26, TMC5, LRBA, ZNF492, RESF1, WDR49, ZNF789, RHEX,
ZNF839, TANGO6, HSPE1P18, FAM185A, POLB, NUTM2B, ADGRG5, KCTD19, PARP8, BCL7A, FAM217A, ABHD15, CTC1, AC007253.1, TDRD1, TRMT10B, PMS2P3, TRIM52, STAMBPL1, RNF41, AC005041.11, ZFAT, CLUHP3, C22orf39, ATOSA,
RP11-700F16.2, GGA2, GRAMD1B, ZNF619, CASP8, NUP133, PIK3CD, YES1P1, EP400P1, SLC67A2, ZNF555, C20orf204, KLRF2, RUNX2, RPL35AP21, SENP6, ANKRD44, P2RY14, MAN2A2, MRPL51P2, LRRC36, BMF, FLG2, COQ10A, SECISBP2,
ZGRF1, ZBTB33, BPIFB1, DSN1, HERPUD1, INTS8, HHEX, CARMIL2, RPS23, WDR48, DGKA, HMBOX1, C1QTNF9, SLC12A3, ZNF135, SSH2, SFT2D2, NVL, ZNF814, IRF8, BLNK, RHOQP1, GDF5-AS1, LRRC18, TSSK4,
CRYM, TARBP1, LL22NC03-30E12.13, MLECP1, SLC15A4, RP11-356M20.1, ZNF767P, JAML, GCFC2, ZNF740, NRDE2, ZNF256, MYOM1, ARL5C, EIF2AK4, ZNF671, DDX5, RPL21P119, CA6, CLCN5, ZNF321P, MARS1, WDFY2, NSUN5P1, SETX,
RSRP1, TMSB15B, RPS27A, ZNF33A, NACA, MDN1, LAMP5, RP11-63K6.1, RP11-313P13.4, RSKR, TBX1, MPEG1, RP11-753B7.2, CEP120, MALT1, SLC22A5, FGD2, ATF7, RPS27, GLRX5, CEP128, ZNF217, DPRXP1, SCML2, TBCC,
DGKE, ZNF180, RP11-458D21.5, LINC01347, SEL1L3, INPP5D, CYCSP23, BNIPL, TMEM260, SMCHD1, ZNF141, RPL4, NAA80, ASAH2, RANBP6, INTS10, INPP4A, SPDYE2, TTC39A, SUPT20H, SUB1, CCDC146, FAABTP, PHF12, FRYL
